MHC class I deficiency
Rattus norvegicus, Alliance of Genome Resources disease annotations

A severe combined immunodeficiency that is characterized by recurrent bacterial, viral, and fungal infections, especially of the lung, and sterile necrotizing granulomas of the skin, develops_from deficiency or decreased surface expression of MHC Class I, has material basis in autosomal recessive inheritance of mutation affecting MHC Class I production or expression and frequently involves TAP1 and TAP2 subunits, and is typically asymptomatic in infancy.

Identifier: DOID:0060009
Synonyms: Bare Lymphocyte Syndrome, Type 1; Bare Lymphocyte Syndrome, Type I; BLSI; BLS, Type I; HLA class I deficiency
Parent terms: is a severe combined immunodeficiency
Evidence codes: IEA electronic annotation

Associated genes (3):
- Tap2 (transporter 2, ATP binding cassette subfamily B member): implicated via orthology, IEA based on TAP2 (Hsa)
- Tap1 (transporter 1, ATP binding cassette subfamily B member): implicated via orthology, IEA based on TAP1 (Hsa)
- Tapbp (TAP binding protein): implicated via orthology, IEA based on TAPBP (Hsa)
